Organism: Homo sapiens
Source: Probes & Drugs

Targets (4):
- LPXC: biochemical pActivity 8.88
- MMP2 (matrix metallopeptidase 2): biochemical pActivity 7.76
- MMP3 (matrix metallopeptidase 3): biochemical pActivity 6.38
- MMP9 (matrix metallopeptidase 9): biochemical pActivity 7.01

Compound: BB-78485
